Compounds and their targets, DrugCentral
Organism: Pseudomonas aeruginosa

alexidine: Beta-lactamase (bla(tem-2); pIC50 5.28; enzyme)
biapenem: D-ala-D-ala-carboxypeptidase; D-alanyl-D-alanine carboxypeptidase; D-alanyl-D-alanine carboxypeptidase family protein; Penicillin-binding protein 5 (dacA; enzyme)
biapenem: Penicillin-binding protein 2 (pbpA; enzyme)
captopril: Beta-lactamase (blaIMP-1; pKi 5.62; enzyme)
captopril: Beta-lactamase class B VIM-2 (blaVIM-2; pKd 6.22; unclassified)
clavulanic acid: Beta-lactamase (D2SSQ3; pIC50 7; enzyme)
clavulanic acid: Beta-lactamase (bla(BEL1); pIC50 7; enzyme)
clavulanic acid: Beta-lactamase GES-13 (blaGES-13; pIC50 7; enzyme)
edetic acid: Beta-lactamase (blaIMP-1; pIC50 4.55; enzyme)
edetic acid: Beta-lactamase VIM-1; Class B carbapenemase VIM-1; Metallo-beta-lactamase; Metallo-beta-lactamase VIM-1; Metallobeta-lactamase; VIM-1; VIM-1 metallo-beta lactamase; VIM-1 metallo-beta-lactamase; VIM-1 (blaVIM; pIC50 5.03; unclassified)
ertapenem: D-ala-D-ala-carboxypeptidase; D-alanyl-D-alanine carboxypeptidase; D-alanyl-D-alanine carboxypeptidase family protein; Penicillin-binding protein 5 (dacA; enzyme)
ertapenem: Penicillin-binding protein 2 (pbpA; enzyme)
imipenem: Beta-lactamase GES-13 (blaGES-13; pIC50 6.82; enzyme)
meropenem: Beta-lactamase class B VIM-2 (blaVIM-2; pKd 4.92; unclassified)
meropenem: D-ala-D-ala-carboxypeptidase; D-alanyl-D-alanine carboxypeptidase; D-alanyl-D-alanine carboxypeptidase family protein; Penicillin-binding protein 5 (dacA; enzyme)
meropenem: Penicillin-binding protein 2 (pbpA; enzyme)
relebactam: Beta-lactamase (ampC; pIC50 6.33; enzyme)
sulbactam: Beta-lactamase (D2SSQ3; pIC50 5.52; enzyme)
sulbactam: Beta-lactamase (bla(BEL1); pIC50 5.52; enzyme)
sulbactam: Beta-lactamase GES-13 (blaGES-13; pIC50 6.43; enzyme)
sulfathiazole: Transcriptional activator protein LasR (lasR; pIC50 5.05; unclassified)
tazobactam: Beta-lactamase (D2SSQ3; pIC50 5.7; enzyme)
tazobactam: Beta-lactamase (bla(BEL1); pIC50 5.7; enzyme)
tazobactam: Beta-lactamase GES-13 (blaGES-13; pIC50 7.22; enzyme)
thiomersal: Beta-lactamase (bla(tem-2); pIC50 4.77; enzyme)
